Set: Sterile alpha motif, type 2
Species: Homo sapiens
Database: Harmonizome dataset InterPro Predicted Protein Domain Annotations
Link: https://www.ebi.ac.uk/interpro/entry/IPR011510
Set type: protein domain
Association: protein-protein domain associations by sequence similarity to domain signatures
Measurement: association by computational motif search

Genes (38):
- SAMD12 (sterile alpha motif domain containing 12)
- PPFIBP2 (PPFIB scaffold protein 2)
- PPFIA3 (PPFI scaffold protein A3)
- PPFIA2 (PPFI scaffold protein A2)
- SAMD15 (sterile alpha motif domain containing 15)
- DGKH (diacylglycerol kinase eta)
- EPHA3 (EPH receptor A3)
- STIM2 (stromal interaction molecule 2)
- EPHA7 (EPH receptor A7)
- PPFIBP1 (PPFIB scaffold protein 1)
- SASH1 (SAM and SH3 domain containing 1)
- SARM1 (sterile alpha and TIR motif containing 1)
- TNKS2 (tankyrase 2)
- LCP2 (lymphocyte cytosolic protein 2)
- TP73 (tumor protein p73)
- TNKS (tankyrase)
- ARAP3 (ArfGAP with RhoGAP domain, ankyrin repeat and PH domain 3)
- KAZN (kazrin, periplakin interacting protein)
- DGKD (diacylglycerol kinase delta)
- PPP1R9A (protein phosphatase 1 regulatory subunit 9A)
- SAMD11 (sterile alpha motif domain containing 11)
- EPHB6 (EPH receptor B6)
- PPFIA1 (PPFI scaffold protein A1)
- EPHA4 (EPH receptor A4)
- SAMD14 (sterile alpha motif domain containing 14)
- STARD13 (StAR related lipid transfer domain containing 13)
- SAMHD1 (SAM and HD domain containing deoxynucleoside triphosphate triphosphohydrolase 1)
- TP63 (tumor protein p63)
- LRSAM1 (leucine rich repeat and sterile alpha motif containing 1)
- STIM1 (stromal interaction molecule 1)
- PPFIA4 (PPFI scaffold protein A4)
- ASZ1 (ankyrin repeat, SAM and basic leucine zipper domain containing 1)
- SASH3 (SAM and SH3 domain containing 3)
- DLC1 (DLC1 Rho GTPase activating protein)
- ANKS3 (ankyrin repeat and sterile alpha motif domain containing 3)
- SAMSN1 (SAM domain, SH3 domain and nuclear localization signals 1)
- WDSUB1 (WD repeat, sterile alpha motif and U-box domain containing 1)
- SAMD10 (sterile alpha motif domain containing 10)
